Disease: Muenke syndrome
Species: Danio rerio
Database: Alliance of Genome Resources disease annotations
Description: A craniosyntosis characterized by autosomal dominant inheritance, uni- or bicoronal synostosis, macrocephaly, midfacial hypoplasia, and developmental delay that has material basis in a pro250 to agr (P250R) heterozygous mutation in the FGFR3 gene on chromosome 4p16.3.
Identifier: DOID:0060703
Synonyms: FGFR3-associated coronal synostosis; FGFR3-related craniosynostosis; MNKES; Muenke nonsyndromic coronal craniosynostosis; syndrome of coronal craniosynostosis
Parent terms: is a autosomal dominant disease; is a syndrome; is a craniosynostosis
Evidence codes: IEA electronic annotation

Associated genes (1):
- fgfr3 (fibroblast growth factor receptor 3): implicated via orthology, IEA based on FGFR3 (Hsa), Fgfr3 (Mmu)
